# enucleate erythrocyte development

Organism: Mus musculus
Source: miEAA, miRPathDB GO Biological process mature

microRNAs (12):
- mmu-miR-135a-5p
- mmu-miR-135b-5p
- mmu-miR-23a-3p
- mmu-miR-23b-3p
- mmu-miR-34a-5p
- mmu-miR-34c-5p
- mmu-miR-449a-5p
- mmu-miR-449b
- mmu-miR-449c-5p
- mmu-miR-511-5p
- mmu-miR-532-5p
- mmu-miR-582-5p
